PD229415
Homo sapiens, Probes & Drugs

Targets (4):
- FFP: biochemical pActivity 4.3
- HSD17B10 (hydroxysteroid 17-beta dehydrogenase 10): biochemical pActivity 4.4
- IMPA1 (inositol monophosphatase 1): biochemical pActivity 6.6
- SMN1 (survival of motor neuron 1, telomeric): biochemical pActivity 4.5
